Organism: Homo sapiens
Source: ChEA3, GTEx co-expression library
Content: the 300 genes whose expression follows the factor's most closely across GTEx samples

Co-expressed genes (300):
GABRG3-AS1, KIF2B, TPPP2, COIL, SPMIP4, CBY2, TEX55, UBQLNL, CCDC200, FGF14-IT1, TRIM42, CRISP2, TPD52L3, FANCD2OS, ODF2, ZC3H11D, LRRD1, C11orf42, ADAM29, SPATA3, PGK2, NT5C1B, ACSBG2, RGPD4-DT, TSGA13,
FSCN3, LINC01499, TTLL2, SPATA12, LINC00635, LINC01890, CABYR, CABS1, RNF133, CCIN, RGS22, CEP295NL, CCDC185, TCP11, FBXO39, BPIFA3, GAPDHS, TNP1, C9orf43, ODF1, DDI1, SMKR1, DDX20, TEX53, PIPSL,
BOD1L2, UBQLN3, KLHL10, C9orf153, MS4A5, PRM2, ADAM20, PDHA2, SPZ1, CCDC196, PLCZ1, HSPA1L, MIR663AHG, LINC00301, TMCO5A, PACRG-AS2, C10orf62, LINC00929, CSMD2-AS1, LINC01478, SLIT1-AS1, DBIL5P, PRSS54, FNDC8, TRIM36,
C16orf82, FSCB, LEMD1, CLPB, DNAJC5B, LARGE-AS1, AKAP3, PRM1, CCDC136, SMCP, GSG1, LINC00901, CCDC7, CFAP97D1, CIMIP6, CAPZA3, IGSF11-AS1, MROH2B, TEX46, ZNF479, LINC02508, GARIN1B, LINC01304, IQCF2, DAB1-AS1,
MACROD2-AS1, CT62, PRSS58, OAZ3, TMEM239, CCDC179, NFILZ, ZFAND4, GALNTL5, LCA5L, PDCL2, CCDC158, NUP155, LINC01493, LINC01533, TEX44, PHACTR2-AS1, SAXO1, CCER1, CST13P, GTSF1L, TXNDC2, TBATA, IQCF1, PAPOLB,
RNF148, CYLC2, UBL4B, VWA3B, TSPAN16, DCUN1D1, LINC01717, LINC02053, RNASE11, CCDC54, GARIN3, SPACA7, LINC01350, NSUN4, SOX30, SLC36A3, SPPL2C, LRRC18, ROPN1B, ACTL7A, PP2D1, PROCA1, CCDC70, CATSPERT, SPEM1,
CFAP206, HMGB4, H1-7, TEX35, CCDC62, TEX56P, LINC01784, TBC1D21, SPATA42, UBE2U, LINC01095, TEX36-AS1, FAM81B, LINC02901, TSGA10, ADAD1, DEUP1, IQUB, TMCO2, SPATA19, C20orf141, GTSF1, SLIT2-IT1, SPATA4, SPATA6,
TSBP1, LINC02219, CALR3, LINC03156, LINC02039, USP50, DNAJB8, MISFA, ACTRT2, CIMIP2A, TTC29, TEX26, TTLL5, ACRV1, ACTL9, FGF14-AS1, PIH1D2, AKAP4, ERICH6, GARIN2, EFCAB6, SUN3, ZBTB20-AS1, LINC01539, COX8C,
SPATA32, LINC01919, FBXO24, FAM217A, SPEM2, LINC00710, SCP2D1, BRDT, BANF2, ACTRT3, LINC00616, CHCT1, IQCF3, KRT18P55, PABPC3, LINC01745, ADAM30, BTG4, SPATA31G1, LEF1-AS1, SPATA3-AS1, SPA17, PMFBP1, FAM186B, SPACA1,
CIMIP4, MAEL, ASB17, C11orf65, CCDC89, BAG5, MS4A14, ISG20L2, SRRM5, SPATA16, GK2, DRC7, CFAP184, HSF5, PHF7, SPATA17, C10orf53, TTC23L, WBP2NL, RNF32, SPACA3, LINC00559, MEX3C, EGFLAM-AS2, HDGFL1,
ADAM32, ATXN3L, ROPN1, ZNF649-AS1, LINC01744, ACTL7B, TEKT3, CFAP210, TRIML1, LRRIQ3, TEX38, LINC02311, RPGRIP1, LINC00382, IRGC, MS4A6E, DRICH1, FNDC11, FRG2KP, ZBTB20, RFPL3S, MEIOC, TTLL8, DRC5, TMEM270,
SPATA24, ATP1A4, CATSPERZ, TSACC, IZUMO2, C5orf52, FAM170B-AS1, PRSS37, TTTY12, DCAF1, DRC10, LYZL2, LINC01553, ABHD1, LINC00347, SMAD1-AS2, SPATA46, C12orf42, CAGE1, CCT8L2, DSCR8, RNF138, ROPN1L, SPDYA, LINC02480

Transcription factor: ZNF705B (zinc finger protein 705B)
